microRNA set: SEC62
Species: Homo sapiens
Database: miEAA, miRTarBase mature

microRNAs (20):
hsa-miR-1-3p hsa-miR-148b-5p hsa-miR-2117 hsa-miR-30a-5p hsa-miR-3168 hsa-miR-323b-3p hsa-miR-33a-3p hsa-miR-3927-3p hsa-miR-3935 hsa-miR-409-3p hsa-miR-4307 hsa-miR-4662a-5p hsa-miR-4753-3p hsa-miR-497-3p hsa-miR-513b-3p hsa-miR-5584-3p hsa-miR-577 hsa-miR-6809-3p hsa-miR-6831-5p hsa-miR-6874-3p
